# SALL3 (spalt like transcription factor 3)

Organism: Homo sapiens
Source: ChEA3 tissue library, innate immunity
Content: genes co-expressed with the factor in samples of this tissue

Co-expressed genes (300):
CFAP43, ADGRV1, HSPA4L, DSCAM, MAL2, BMS1P10, CPNE4, PCDHA12, FAM81B, TVP23C-CDRT4, KCNT2, CACYBPP2, SCN8A, PCDHA11, ARMH4, RSRC2, MATCAP2, MAGI2, DNAH10, NWD2, LIPG, SLC6A15, THSD7B, CDR1, CACNA1B,
ZDBF2, GJC1, KAT6A, RBM24, CNKSR2, AASS, MAP7D2, CCDC181, FUBP3, GRM8, BMP5, CA3, KCNH8, OLFM3, MOB4, CSMD1, ELN, ODAD4, TDRP, EPHA5, EXOSC6, LMTK2, MLF1, HNRNPH3, COL19A1,
PCDH17, FXR1, NDST3, MYH15, TNRC6C, GNG4, TCEAL5, PCDH15, LRP1B, DNALI1, CFAP91, FAM168B, C2CD4C, CANX, FSTL5, UNCX, RYR2, WDR19, EPHA4, UBFD1, CHRM3, SYTL5, PROX1, AFAP1, CHORDC1,
CDKL2, RHBDL3, CTNNA3, CC2D2A, IL1RAPL1, TENM1, GPRASP3, ZNF300, KCND2, ARHGAP12, MKRN4P, CADM2, FAM184A, ELAVL3, TOX3, TAC1, GABRG3, RABGAP1, LRCH2, GOLGA6L5P, TNKS, SH3BGRL2, FAT4, VXN, CRABP1,
GREB1L, DRC4, MTX3, JAM3, GABRB3, HNRNPA3P6, PIEZO2, PRKAA2, KIDINS220, MEX3B, MMP16, TMEM200C, BEX2, CDC42BPA, SLC4A8, MYO5B, JMY, MYO16, FRMD3, PDE1C, LRP6, TRARG1, PTPRR, TMEFF2, PREPL,
COL25A1, TCEAL9, CEP97, CNTN2, SLC8A2, GUCY1A2, ZNF322, NEUROD4, DCC, ZNF711, CIMAP3, GALNT13, MID1, YES1, RFX3, DSEL, PPIL4, LRATD2, TCEAL7, MIB1, TSPYL4, TUBB3, PAWR, RIMS1, TRA2A,
HSP90AA1, CELF6, PREX2, MTTP, RNF150, B3GALT1, CECR2, EPB41L4B, SLC29A4, UNC5D, ARHGEF10, FGFR3, USP31, NBEA, ALPK2, PCDHA6, HMCN1, FLRT3, ATF7IP, CRIP2, RSF1, COL11A1, SOX8, PCDHAC1, LRRC4C,
SREK1, CRYAB, DYNC2H1, INTU, PHF21B, ZNF385D, IRS1, CLVS2, PLEKHA6, ESF1, DOK5, SCN3A, PNN, WNK3, ILDR2, NUCLEOLIN, HSPA4, ZIM2, MSI1, THBS4, ZFHX4, THSD7A, RBMS3, AFDN, PCDH10,
FAM149A, RFTN2, TTLL7, FSIP1, GARNL3, DRC1, SULT4A1, LRRC49, HSPA12A, ARHGAP39, SYT16, PCLO, FZD3, B3GALT2, PCDH7, SMC3, ERBB4, WDR17, PPFIA3, CFAP96, YAP1, CXXC4, SLC27A6, MAPK8IP2, OGA,
NF1, NPY5R, RP11-667F9.1, NFIB, PCYT1B, ADAMTSL1, AXIN2, TEAD1, LIFR, KALRN, ALS2, PPP1R9A, PTPRT, FIGN, FREM2, RELN, YTHDC1, PARD3, SCRN1, XKR7, ANKRD50, TMEM47, RAPGEF4, SAMD8, PPP1R3F,
CDH10, ARL10, GRIA4, MTCL1, MDGA2, RSPH4A, EFNA3, SGCB, HCN4, FAT3, HNRNPH1, KCNN3, HTR2C, GNL1, KDM5B, IFT54, IGFBPL1, MPDZ, WNT3, SLC4A10, DACH1, PEG3, RAI2, YWHAE, ZNF677,
ASXL3, WDR47, RUFY3, SCAI, TRPC1, CHRNA4, DDX6, PDE3A, LSAMP, C14orf132, SERINC1, SHROOM3, ZNF608, MOCS2, SOX9, C3orf70, NEK11, EIF3A, DMPK, TMTC2, ZNF532, EN2, PLCXD3, DTNA, VGLL3
